# decreased size of the pharyngeal arch

Organism: Xenopus laevis
Source: Xenbase phenotype annotations

An abnormal reduction in the size of the pharyngeal arch.

Genes whose perturbation gives this phenotype (2):
- atp6v0c.S (ATPase, H+ transporting, lysosomal 16kDa, V0 subunit c S homeolog): mRNA injection PMID:21761475
- atp6v0c.L (ATPase, H+ transporting, lysosomal 16kDa, V0 subunit c L homeolog): mRNA injection PMID:21761475

Identifier: XPO:0103357
Synonyms: abnormally small pharyngeal arch
